TP53-16413492-HCT116-human
Homo sapiens, Harmonizome dataset ChEA Transcription Factor Binding Site Profiles

Study: PMID:16413492
Set type: transcription factor binding site profile
Association: gene-transcription factor binding site profile associations from low-throughput or high-throughput transcription factor functional studies
Measurement: association by data aggregation

Genes (324):
ABCB9, ACBD6, ACTN1, ADAMTS3, ADCY9, ADORA2B, ADRB1, AEBP2, AFF3, AGPS, AKAP10, AKR1D1, ALDH3A1, ALOX5, ANK1, ANKRD10, ANKRD11, ANP32D, AP1AR, AP3B2, APBB2, ARAP3, ARHGAP21, ARHGAP5, ARMC2,
ARNT2, ART5, ASB7, ASTN2, ATF3, ATL1, ATM, AVPR1A, BACH1, BAX, BCAS3, BCL2A1, BCL7B, BDP1, BICD2, BIRC8, BNC2, BRD1, BTG4, CA12, CA6, CACNA1E, CADM1, CALD1, CAMK2D,
CAMTA1, CBLC, CCL23, CCN6, CCNG2, CCSER2, CD200R1, CD36, CD70, CDC42EP3, CDC50A, CDKAL1, CDKN1A, CEP85L, CERS6, CFL1P1, CFTR, CHCHD7, CHD1, CHD2, CHN2, CHRNA6, CHST12, CLDN5, CNOT11,
COG2, COL4A1, COMMD1, COP1, CPN1, CREBBP, CTNNA3, CYP2A13, CYP3A7, CYP4F2, CYP4F3, DDB2, DDIT4, DESI2, DHRS2, DHX37, DKK3, DLEU1, DNAH11, DYRK3, EBNA1BP2, EDDM3A, EDN2, EEA1, EHF,
EIF2AK3, ENO1, ERBB4, ERN2, FAF1, FAM162A, FAM20A, FANK1, FBLN1, FBXL20, FBXO32, FGD3, FGF1, FGF2, FIG4, FRMD4A, FST, GADD45A, GALK2, GALNT11, GALNT13, GARNL3, GAS6, GAS7, GCC2,
GDNF, GML, GNAI1, GNAQ, GNAS, GPC3, GPHN, GPR39, GRM5, GRP, GSN, GSPT1, GTPBP3, HAAO, HDAC9, HELLS, HGF, HIGD1A, HS3ST1, HS6ST2, HSD17B3, HSPA12A, ICOS, IER5, IFNAR1,
IFT74, IGBP1, IL13RA1, INSIG2, IRF2BP2, ITGAM, KAT2B, KCNC2, KCNK1, KCNK17, KCNK2, KCNMA1, KCNN3, KCTD1, KIAA1958, KITLG, KLHDC4, KPNA1, KRTAP10-7, LAMA2, LASP1, LATS2, LGALS7, LHCGR, LINC00474,
LTBP1, LZTS1, MAP2K6, MAPK9, MARCO, MAST2, MDM4, MED4, MICA, MICB, MIPOL1, MLH1, MS4A12, MSH6, MSI2, MTHFD1L, MYBL1, MYC, MYO1A, MYO3B, MYOM1, NAB1, NARF, NAV3, NBPF12,
NCAPD2, NCK2, NECTIN1, NEDD4L, NEO1, NHS, NID2, NLGN1, NMU, NOS1AP, NOTCH1, NR1I2, NR5A2, NR6A1, OPTN, OR52K3P, OR9K2, OSBP, PARD3B, PARN, PASD1, PCCA, PCDH7, PCGF5, PCNA,
PCNX1, PDGFC, PDP1, PGPEP1, PHF14, PHLDA3, PIAS2, PLK2, PMVK, PPARGC1A, PPFIBP1, PRDM1, PRIM2, PRKAG2, PRKCE, PSTPIP2, PTGFRN, PTGS2, PTK2, PTPN14, PTPRE, PTPRM, PTPRO, PUM1, RABGAP1L,
RBL1, RBPJ, RCL1, RECK, RFX3, RGS7, RPS19, RPS27L, RRAD, RRM2B, S100A2, S100A6, SBF2, SFT2D1, SIPA1L1, SLC12A4, SLC16A10, SLC25A21, SLC28A3, SLC4A10, SLITRK1, SMARCB1, SNCA, SNX16, SNX5,
SORCS2, SORCS3, SPAG9, SPTLC1, SRSF3, ST3GAL1, STARD4, STAU1, STK10, SUGCT, SUSD1, SYNE1, SYT8, TBC1D13, TBC1D5, TBX18, TCF7L2, TGFA, TLE1, TLR3, TMEM181, TMEM183A, TNFAIP8, TP53TG1, TPO,
TRIM22, TRIM24, TRIM29, TRIM55, TSGA10, UBE2F, UBP1, UBR5, UQCC1, USP34, USP9X, VIM, VTI1A, WDR17, WDR20, WNK1, WSB1, XPC, ZCCHC2, ZMAT3, ZNF251, ZNF322, ZNF365, ZNF560
